DNMT1 (DNA methyltransferase 1)
Homo sapiens, ChEA3 tissue library, innate immunity

Content: genes co-expressed with the factor in samples of this tissue

Co-expressed genes (300):
CSF1R, CBFB, ARHGAP18, RXRA, GANAB, PPP6R1, AHRR, MKNK1, RCC2, SNX5, USP4, RAB31, SLCO2B1, AP1B1, APBB1IP, SMARCD2, SH3BP1, FAM78A, EIF4H, CERS2, TTC7A, SLC36A1, AP2M1, DOCK10, TPM3,
SLC7A8, ADCY7, NOP9, PPM1M, DOCK2, NCKAP1L, RB1, ATF6B, RP11-177C12.1, EEF2K, NISCH, GRB2, NRROS, NCAPD3, MAFB, BLTP2, SLC23A2, PTDSS1, WWP2, RAP1A, PRPF19, DENND4B, TGFBI, GNAI2, ARF3,
DNM2, PLPBP, ARPC2, FHOD1, ARHGAP30, INPPL1, FPR3, SETD3, ANKH, TBC1D9B, PLEKHO2, CHTF8, ZBTB7B, PTBP1, CS, WIPF1, RCBTB2, AP2A2, GRK2, EXOC3, TGFBRAP1, CPT1A, MTA2, CCNE1, MAT2A,
PGM2, CALHM2, WASHC5, GIT2, TEX261, CEBPA, PGAM5, PRPF8, PFN1, CFL1, POLD1, CTSC, RRS1, RAB5C, CD180, CNOT1, WDR81, NAGA, TUBA1C, HACD2, TRIM65, MYH9, GRAMD4, CEP85, EFCAB14,
LPAR6, SCAMP2, CSK, GCNT1, CD209, SFMBT2, KCNAB2, LACC1, PRPS1, KLF13, NFATC3, YWHAB, RRP1B, LRRC8C, PHETA1, RREB1, ICMT, LDB1, FAM120A, ADAP2, APH1A, NCKIPSD, TSSK5P, TLN1, MACROH2A1,
SUMO3, PSME3, SGPL1, ADORA3, STAT6, DOK2, BRPF1, UBE3C, PDCD11, DIAPH1, TRAF7, SLC12A9, PCBP1, CAB39, TSPAN15, GGA3, HTT, ARHGDIB, TFDP1, COLGALT1, TPP2, PPM1F, NIBAN2, ZNF137P, CCT5,
HCLS1, CYRIB, MIEF1, IMMT, GTF3C2, SNX1, LIMS1, TPD52L2, SRSF7, CHN2, HSPA8, NUP85, SLC25A30, FOXM1, COTL1, MRC1, SEC24D, TATDN2, SUFU, SNX2, METTL17, TRAPPC14, IKBKB, NOP14, MAPKAPK3,
TGFBR2, AIFM1, PAPOLA, RP11-136C24.3, DDX46, UAP1L1, RFXAP, ATP5F1B, PRKACA, USP39, NOL6, HMGXB3, TLR6, E2F4, ESRRA, POLR1A, INPP5D, CHPF2, PHTF2, LASP1, PA2G4, BTK, CNOT11, PTPN6, RFWD3,
CTTNBP2, MYZAP, TNFRSF11A, GASK1A, METAP1, CCR1, ACIN1, UBAC1, MEF2A, PLCB2, TACC3, PPIP5K1, ME2, SPI1, SFXN3, MBD4, BRCA1, DCLRE1B, POU5F1P3, XRN2, AMMECR1, STIL, NFXL1, PARP4, FGL2,
CYFIP1, NEU3, FMNL1, OTULINL, ACTR2, SSH1, SIGLEC7, PPIA, CCT3, GCN1, SH2B3, DDX18, PIEZO1, NMT1, MCM6, MYO19, POLQ, RNPEP, UBAP2L, PYGO2, DAZAP2, INO80E, DAP, CMKLR1, LIMD1,
FASTKD1, MERTK, PACSIN2, ZNF384, ZNF710, CKAP2, EMB, LRRC8D, RBL1, KNTC1, METTL13, CTD-2228K2.1, ZDHHC5, NSF, DEK, CXCR2P1, VARS1, MFSD1, TUBGCP3, SEC16A, XRCC3, PSMC2, CBL, DNAJC5, CLEC7A,
PLEC, SCAF11, FURIN, CHAF1A, ISG20L2, M6PR, E2F8, PPIL2, EIF4G1, LYPLA1, QTRT2, TSLIG3A, WBP11, PCYT1A, MAN2B1, PTPN7, TCHP, SWAP70, SPG21, ATP2A2, KCNK13, MCM3, DCAF15, TYW3, ARF6
